Gene list: celecoxib
Species: Homo sapiens
Database: Harmonizome dataset GeneRIF Biological Term Annotations
Set type: biological term
Association: gene-biological term associations from literature-supported statements describing functions of genes
Measurement: association by literature curation

Genes (31):
CDH1 F3 MKI67 STAT3 VEGFA IL6R JAK2 GDF15 CRP ELK1 KIT TNFSF10 IL6 BIRC5 ABCC4 TP53 VEGFC ABCC5 ATF4 CCND1 DDIT3 ABCC1 MCL1 UGT1A6 TNFRSF10B
S100P MTOR PTGS2 ABCC2 RPS6KA1 MMP2
